Regulator: Sox10 (SRY (sex determining region Y)-box 10)
Species: Mus musculus
Database: RegNetwork

Targets (10):
- Cntf (ciliary neurotrophic factor)
- Dhh (desert hedgehog)
- Edn3 (endothelin 3)
- Ednrb (endothelin receptor type B)
- Foxd3 (forkhead box D3)
- Gjb1 (gap junction protein, beta 1)
- Mitf (melanogenesis associated transcription factor)
- Nes (nestin)
- Olig2 (oligodendrocyte transcription factor 2)
- Pax3 (paired box 3)
